Organism: Macaca mulatta
Source: Gene Ontology annotations
Aspect: biological process
Evidence codes: IEA electronic annotation

Genes annotated directly (3):
- OGDH (oxoglutarate dehydrogenase): involved in, IEA
- DLST (dihydrolipoamide S-succinyltransferase): involved in, IEA
- DLD (dihydrolipoamide dehydrogenase): involved in, IEA

GO term: 2-oxoglutarate decarboxylation to succinyl-CoA
The chemical reactions and pathways resulting in the formation of succinyl-CoA from 2-oxoglutarate.  In most organisms, this pathway is part of the TCA cycle and comprises a series of three reactions carried out by a multisubunit complex called the '2-oxoglutarate dehydrogenase complex', even though 2-oxoglutarate dehydrogenase activity describes only one of those reactions. The combination of the three reactions can be summarized as: 2-oxoglutarate + coenzyme A + NAD+ -> succinyl-CoA + CO2 + NADH.
Identifier: GO:0120551
Synonyms: 2-ketoglutarate dehydrogenase system; 2-oxoglutarate dehydrogenase system; 2alpha-ketoglutarate dehydrogenase system
Parent terms: is a 2-oxoglutarate metabolic process; is a succinyl-CoA biosynthetic process; part of tricarboxylic acid cycle
